Set: Nicotinamide salvaging
Species: Homo sapiens
Database: Harmonizome dataset Reactome Pathways 2024
Link: https://reactome.org/PathwayBrowser/#/R-HSA-197264
Set type: pathway
Association: protein-pathway associations from curated pathways
Measurement: association by literature curation

Genes (19):
- PARP6 (poly(ADP-ribose) polymerase family member 6)
- PARP16 (poly(ADP-ribose) polymerase family member 16)
- NAXE (NAD(P)HX epimerase)
- NAPRT (nicotinate phosphoribosyltransferase)
- NAXD (NAD(P)HX dehydratase)
- PTGS2 (prostaglandin-endoperoxide synthase 2)
- CYP8B1 (cytochrome P450 family 8 subfamily B member 1)
- NNMT (nicotinamide N-methyltransferase)
- PTGIS (prostaglandin I2 synthase)
- PARP10 (poly(ADP-ribose) polymerase family member 10)
- SLC5A8 (solute carrier family 5 member 8)
- RNLS (renalase, FAD dependent amine oxidase)
- SLC22A13 (solute carrier family 22 member 13)
- PARP9 (poly(ADP-ribose) polymerase family member 9)
- NAMPT (nicotinamide phosphoribosyltransferase)
- PARP4 (poly(ADP-ribose) polymerase family member 4)
- PARP8 (poly(ADP-ribose) polymerase family member 8)
- PARP14 (poly(ADP-ribose) polymerase family member 14)
- NUDT12 (nudix hydrolase 12)
